Disease: Galloway Mowat syndrome
Species: Homo sapiens
Database: DisGeNET, all sources
UMLS: C0795949
Class: Disease or Syndrome

Score 0.3 or more (8):
- WDR73 (WD repeat domain 73)
- OSGEP (O-sialoglycoprotein endopeptidase)
- LAGE3 (L antigen family member 3)
- TPRKB (TP53RK binding protein)
- TP53RK (TP53 regulating kinase)
- WDR4 (WDR4 tRNA N7-guanosine methyltransferase non-catalytic subunit)
- NUP133 (nucleoporin 133)
- NUP107 (nucleoporin 107)

Score below 0.1, mostly text-mined (7):
- ACTN4 (actinin alpha 4)
- ITGB1 (integrin subunit beta 1)
- LAMA5 (laminin subunit alpha 5)
- LAMB2 (laminin subunit beta 2)
- ZNF592 (zinc finger protein 592)
- YRDC (yrdC N6-threonylcarbamoyltransferase domain containing)
- GON7 (GON7 subunit of KEOPS complex)
